Organism: Drosophila melanogaster
Source: Gene Ontology annotations
Aspect: biological process
Evidence codes: IMP mutant phenotype

Genes annotated directly (2):
- dre4 (dre4): involved in, IMP PMID:31242411
- Ssrp (Structure specific recognition protein): involved in, IMP PMID:31242411

Complexes and other annotated entities (1):
- FACT complex: involved in, IMP PMID:31242411

GO term: transcription pausing by RNA polymerase II
A transcription halt following transcription initiation but prior to elongation, during which RNA polymerase II pauses approximately 20-60 nucleotides downstream of the transcriptional start site before proceeding into productive elongation. Transcription pausing starts following phosphorylation of the C-terminal domain (CTD) of RNA polymerase II subunit POLR2A at Ser-5 and stops following phosphorylation of POLR2A by the P-TEFb complex.
Identifier: GO:0160239
Synonyms: promoter proximal pausing by RNA polymerase II
Parent terms: is a RNA biosynthetic process; part of transcription by RNA polymerase II
